# octopamine

Organism: Homo sapiens
Source: DSigDB
Evidence: text mining of abstracts

Genes named with it (1):
- ADCY8 (adenylate cyclase 8): PMID 23010661, 20188656, 23183848, 24092690, 20167287
